PICEATANNOL
Homo sapiens, Harmonizome dataset DGIdb Drug Targets 2026

A stilbenol that has formula C14H12O4. (Chemical Entities of Biological Interest Ontology, CHEBI_28814)

Link: https://dgidb.org/results?searchType=drug&searchTerms=PICEATANNOL
Set type: drug
Association: protein-drug associations by data aggregation and curation
Measurement: association by data aggregation

Genes (21):
PIK3CG, ARSA, CYP1A2, GFER, ALOX15B, RGS4, THRB, MPHOSPH8, SMN2, SMN1, POLH, DRD1, POLB, CBX1, FEN1, POLI, POLK, ATAD5, MAPT, KDM4A, EHMT2
